Organism: Saccharomyces cerevisiae S288C
Source: Saccharomyces Genome Database phenotype annotations

Genes whose perturbation gives this phenotype (63):
- VPS38 (Vps38p): null, systematic mutation set, reproducible increase in miltefosine resistance relative to wt PMID:34568930
- MLC1 (Mlc1p): repressible, systematic mutation set, reproducible increase in miltefosine resistance relative to wt PMID:34568930
- SPO7 (Nem1-Spo7 phosphatase regulatory subunit SPO7): null, systematic mutation set, reproducible increase in miltefosine resistance relative to wt PMID:34568930
- TLG2 (t-SNARE syntaxin TLG2): null, systematic mutation set, reproducible increase in miltefosine resistance relative to wt PMID:34568930
- YPR089W (uncharacterized protein): null, systematic mutation set, reproducible increase in miltefosine resistance relative to wt PMID:34568930
- RVS161 (amphiphysin-like protein RVS161): null, systematic mutation set, reproducible increase in miltefosine resistance relative to wt PMID:34568930
- YNL058C (uncharacterized protein): null, systematic mutation set, reproducible increase in miltefosine resistance relative to wt PMID:34568930
- BET3 (TRAPP complex core subunit BET3): repressible, systematic mutation set, reproducible increase in miltefosine resistance relative to wt PMID:34568930
- SRL2 (Srl2p): null, systematic mutation set, reproducible increase in miltefosine resistance relative to wt PMID:34568930
- STT4 (1-phosphatidylinositol 4-kinase STT4): repressible, systematic mutation set, reproducible increase in miltefosine resistance relative to wt PMID:34568930
- ERG10 (acetyl-CoA C-acetyltransferase): repressible, systematic mutation set, reproducible increase in miltefosine resistance relative to wt PMID:34568930
- HOB2 (Hob2p): null, systematic mutation set, reproducible increase in miltefosine resistance relative to wt PMID:34568930
- RGD2 (GTPase-activating protein RGD2): null, systematic mutation set, reproducible increase in miltefosine resistance relative to wt PMID:34568930
- PEP7 (phosphatidylinositol-3-phosphate binding protein): null, systematic mutation set, reproducible increase in miltefosine resistance relative to wt PMID:34568930
- SUE1 (Sue1p): null, systematic mutation set, reproducible increase in miltefosine resistance relative to wt PMID:34568930
- FPK1 (serine/threonine protein kinase FPK1): null, systematic mutation set, reproducible increase in miltefosine resistance relative to wt PMID:34568930
- YOL107W (uncharacterized protein): null, systematic mutation set, reproducible increase in miltefosine resistance relative to wt PMID:34568930
- JJJ1 (Jjj1p): null, systematic mutation set, reproducible increase in miltefosine resistance relative to wt PMID:34568930
- IRS4 (Irs4p): null, systematic mutation set, reproducible increase in miltefosine resistance relative to wt PMID:34568930
- HAT1 (histone acetyltransferase catalytic subunit HAT1): null, systematic mutation set, reproducible increase in miltefosine resistance relative to wt PMID:34568930
- SWH1 (oxysterol-binding protein related protein SWH1): null, classical genetics, increased miltefosine resistance relative to wt PMID:34568930
- WSC4 (Wsc4p): null, systematic mutation set, reproducible increase in miltefosine resistance relative to wt PMID:34568930
- VPS15 (ubiquitin-binding serine/threonine protein kinase VPS15): null, systematic mutation set, reproducible increase in miltefosine resistance relative to wt PMID:34568930
- SPO21 (Spo21p): null, large-scale survey PMID:10407277
- OSH2 (oxysterol-binding protein related protein OSH2): null, classical genetics, increased miltefosine resistance relative to wt PMID:34568930; null, systematic mutation set, reproducible increase in miltefosine resistance relative to wt PMID:34568930
- COG5 (Golgi transport complex subunit COG5): null, systematic mutation set, reproducible increase in miltefosine resistance relative to wt PMID:34568930
- SAC1 (phosphatidylinositol-3-phosphatase SAC1): null, systematic mutation set, reproducible increase in miltefosine resistance relative to wt PMID:34568930
- VPS29 (retromer subunit VPS29): null, systematic mutation set, reproducible increase in miltefosine resistance relative to wt PMID:34568930
- YPT31 (Rab family GTPase YPT31): null, systematic mutation set, reproducible increase in miltefosine resistance relative to wt PMID:34568930
- RIC1 (Ric1p): null, systematic mutation set, reproducible increase in miltefosine resistance relative to wt PMID:34568930
- YBR184W (uncharacterized protein): null, systematic mutation set, reproducible increase in miltefosine resistance relative to wt PMID:34568930
- VPS62 (Vps62p): null, systematic mutation set, reproducible increase in miltefosine resistance relative to wt PMID:34568930
- MSO1 (Mso1p): null, systematic mutation set, reproducible increase in miltefosine resistance relative to wt PMID:34568930
- VPS35 (retromer subunit VPS35): null, systematic mutation set, reproducible increase in miltefosine resistance relative to wt PMID:34568930
- HOF1 (formin-binding protein HOF1): null, systematic mutation set, reproducible increase in miltefosine resistance relative to wt PMID:34568930
- CYC3 (holocytochrome c synthase CYC3): null, systematic mutation set, reproducible increase in miltefosine resistance relative to wt PMID:34568930
- DNF2 (aminophospholipid-translocating P4-type ATPase DNF2): null, systematic mutation set, reproducible increase in miltefosine resistance relative to wt PMID:34568930
- ERV14 (cornichon family protein): null, systematic mutation set, reproducible increase in miltefosine resistance relative to wt PMID:34568930
- COX9 (cytochrome c oxidase subunit VIIa): overexpression, classical genetics PMID:21610197
- GOS1 (Gos1p): null, systematic mutation set, reproducible increase in miltefosine resistance relative to wt PMID:34568930
- RCK1 (putative serine/threonine protein kinase RCK1): null, systematic mutation set, reproducible increase in miltefosine resistance relative to wt PMID:34568930
- MSH6 (mismatch repair ATPase MSH6): null, systematic mutation set, reproducible increase in miltefosine resistance relative to wt PMID:34568930
- VPS51 (Vps51p): null, systematic mutation set, reproducible increase in miltefosine resistance relative to wt PMID:34568930
- VPS45 (Vps45p): null, systematic mutation set, reproducible increase in miltefosine resistance relative to wt PMID:34568930
- AIM22 (putative lipoate--protein ligase): null, large-scale survey PMID:10407277
- YML082W (putative cystathionine gamma-synthase): null, systematic mutation set, reproducible increase in miltefosine resistance relative to wt PMID:34568930
- LEM3 (Lem3p): null, systematic mutation set, reproducible increase in miltefosine resistance relative to wt PMID:34568930
- SED4 (GTPase-activating protein SED4): null, systematic mutation set, reproducible increase in miltefosine resistance relative to wt PMID:34568930
- VPS1 (dynamin-like GTPase VPS1): null, systematic mutation set, reproducible increase in miltefosine resistance relative to wt PMID:34568930
- TRS31 (TRAPP subunit TRS31): repressible, systematic mutation set, reproducible increase in miltefosine resistance relative to wt PMID:34568930
- GGA2 (phosphatidylinositol 4-phosphate-binding protein): null, systematic mutation set, reproducible increase in miltefosine resistance relative to wt PMID:34568930
- YDR095C: null, systematic mutation set, reproducible increase in miltefosine resistance relative to wt PMID:34568930
- PIL1 (lipid-binding protein PIL1): null, systematic mutation set, reproducible increase in miltefosine resistance relative to wt PMID:34568930
- OSH3 (oxysterol-binding protein related protein OSH3): null, classical genetics, increased miltefosine resistance relative to wt PMID:34568930
- PMS1 (ATP-binding mismatch repair protein): null, systematic mutation set, reproducible increase in miltefosine resistance relative to wt PMID:34568930
- SWF1 (palmitoyltransferase SWF1): null, systematic mutation set, reproducible increase in miltefosine resistance relative to wt PMID:34568930
- NYV1 (Nyv1p): null, systematic mutation set, reproducible increase in miltefosine resistance relative to wt PMID:34568930
- DGK1 (diacylglycerol kinase): null, systematic mutation set, reproducible increase in miltefosine resistance relative to wt PMID:34568930
- REG1 (protein phosphatase regulator REG1): null, systematic mutation set, reproducible increase in miltefosine resistance relative to wt PMID:34568930
- ERG4 (delta(24(24(1)))-sterol reductase): null, systematic mutation set, reproducible increase in miltefosine resistance relative to wt PMID:34568930
- VPS54 (Vps54p): null, systematic mutation set, reproducible increase in miltefosine resistance relative to wt PMID:34568930
- SEC2 (guanine nucleotide exchange factor SEC2): repressible, systematic mutation set, reproducible increase in miltefosine resistance relative to wt PMID:34568930
- SUR7 (Sur7p): null, systematic mutation set, reproducible increase in miltefosine resistance relative to wt PMID:34568930

Phenotype: resistance to chemicals: increased (miltefosine)
Parent terms: is a resistance to chemicals: increased
